oxidative phosphorylation uncoupler activity (GO:0017077)
Mus musculus, miEAA, GO Annotations indirect mature

microRNAs (6):
- mmu-let-7b-5p
- mmu-miR-709
- mmu-miR-210-3p
- mmu-miR-30e-5p
- mmu-miR-133a-3p
- mmu-miR-1a-3p
